Organism: Homo sapiens
Source: GenCC gene-disease validity submissions

Genes (1):
- POMK (protein O-mannose kinase): moderate (autosomal recessive, Ambry Genetics); strong (autosomal recessive, Genomics England PanelApp); strong (autosomal recessive, Labcorp Genetics (formerly Invitae)) PMID:24925318; definitive (autosomal recessive, G2P) PMID:24556084 PMID:24925318; 1 more

Disease: muscular dystrophy-dystroglycanopathy (congenital with brain and eye anomalies), type a, 12
Identifier: MONDO:0014101
